# vesicle cytoskeletal trafficking (GO:0099518)

Organism: Danio rerio
Source: FishEnrichr library GO Biological Process 2018
Set type: genes annotated to a Gene Ontology biological process

Genes (10):
bicdl1, kif23, nde1, ndel1a, ndel1b, pafah1b1a, pafah1b1b, si:dkey-28e7, synj1, trak2
